MP:0002855 abnormal cochlear ganglion morphology
Mus musculus, Enrichr library MGI Mammalian Phenotype 2017

Set type: genes associated with a phenotype

Genes (23):
Pou4f3, Cdh23, Egr2, Tbx1, Atp2b2, Mif, Espn, Bdnf, Ndp, Tgfb2, Slc17a8, Ctsd, Myo15a, Hpn, Man2b1, Ntrk2, Kit, Gbx2, Pcdh15, Atp8b1, Tfap2a, Igf1, Slc44a2
